Phenotype: Paraplegia/paraparesis
Species: Homo sapiens
Database: Human Phenotype Ontology gene annotations
Description: Weakness of both lower extremities with sparing of the upper extremities. Paraplegia refers to a severe or complete loss of strength, whereas paraparesis refers to a relatively mild loss of strength.
Identifier: HP:0010551
Parent terms: is a Weakness due to upper motor neuron dysfunction
Child terms with annotated genes: Paraparesis (111); Paraplegia (159)

Genes with this phenotype in their diseases (10):
- ERCC3 (ERCC excision repair 3, TFIIH core complex helicase subunit): Trichothiodystrophy (ORPHA:33364, occasional)
- MPLKIP (M-phase specific PLK1 interacting protein): Trichothiodystrophy (ORPHA:33364, occasional)
- GTF2H5 (general transcription factor IIH subunit 5): Trichothiodystrophy (ORPHA:33364, occasional)
- RNF113A (ring finger protein 113A): Trichothiodystrophy (ORPHA:33364, occasional)
- ERCC2 (ERCC excision repair 2, TFIIH core complex helicase subunit): Trichothiodystrophy (ORPHA:33364, occasional)
- DBR1 (debranching RNA lariats 1): Trichothiodystrophy (ORPHA:33364, occasional)
- GTF2E2 (general transcription factor IIE subunit 2): Trichothiodystrophy (ORPHA:33364, occasional)
- CARS1 (cysteinyl-tRNA synthetase 1): Trichothiodystrophy (ORPHA:33364, occasional)
- AARS1 (alanyl-tRNA synthetase 1): Trichothiodystrophy (ORPHA:33364, occasional)
- TARS1 (threonyl-tRNA synthetase 1): Trichothiodystrophy (ORPHA:33364, occasional)

Further genes annotated to more specific terms (245):
ABCD1, ABCD3, ABHD16A, ADAR, ADGRG1, AFG3L2, AIFM1, AIMP1, ALDH18A1, ALDH3A2, ALS2, AMFR, AMPD2, ANG, ANOS1, ANXA11, AP4B1, AP4E1, AP4M1, AP4S1, AP5Z1, ARG1, ARL6IP1, ARSI, ASAH1,
ASCC3, ATL1, ATP13A2, ATP5F1A, ATP5F1D, ATP5F1E, ATP5MC3, ATP5MK, ATP5PO, ATP6AP2, ATPAF2, ATRX, ATXN2, B3GALT6, B4GALNT1, BCOR, BSCL2, BTD, C19orf12, C9orf72, CACNA1D, CAPN1, CCDC141, CCDC88C, CCNF,
CCT5, CFAP410, CHCHD10, CHD7, CHMP2B, CKAP2L, CLTC, COASY, CPT1C, CYP27A1, CYP2U1, CYP7B1, DAO, DCC, DCTN1, DDHD1, DDHD2, DNM1L, DSTYK, DUSP6, EDNRB, EEFSEC, ELFN1, ELOVL1, EMX2,
ENTPD1, ERBB4, ERLIN2, FA2H, FAR1, FARS2, FEZF1, FGF17, FGF8, FGFR1, FIG4, FLRT1, FLRT3, FLVCR1, FUS, GALC, GAMT, GAN, GBA1, GBA2, GBE1, GFAP, GIPC1, GJA1, GJB1,
GJC2, GLE1, GLT8D1, GOT2, GPT2, HACE1, HESX1, HMBS, HNRNPA1, HPDL, HS6ST1, HSPD1, IBA57, IDUA, IFIH1, IL17RD, INTS8, KDM5C, KIDINS220, KIF1A, KIF5A, KLC2, KPNA3, KY, L1CAM,
LAMB1, LRP12, LSM11, LYST, MAG, MAN2B1, MARS1, MATR3, MECP2, MED13L, MICOS13, MT-ATP6, MT-ATP8, MTHFR, MTPAP, MTRFR, NAGS, NDNF, NEFH, NEK1, NF1, NFU1, NIPA1, NOTCH2NLC, NT5C2,
NUTM2B-AS1, OPA1, OPA3, OPTN, PAX3, PDHX, PEX16, PEX3, PFN1, PGAP1, PI4KA, PLP1, PNP, PNPLA6, POLG, POLR3GL, PPIB, PPP1R15B, PROK2, PROKR2, PRPH, PRPS1, PRUNE1, RAB3GAP2, RAP1GDS1,
RASA1, REEP1, REEP2, RILPL1, RNASEH2A, RNASEH2B, RNASEH2C, RNF170, RNF220, RNU7-1, RPS6KC1, RTN2, SAMD9, SAMHD1, SDHA, SDHAF1, SDHB, SDHD, SELENOI, SEMA3A, SETX, SLC16A2, SLC19A3, SLC25A15, SLC2A1,
SLC30A10, SLC33A1, SOD1, SOX10, SP110, SPART, SPAST, SPG11, SPG21, SPG7, SPRY4, SPTAN1, SQSTM1, SRPX2, STXBP1, TACR3, TAF15, TARDBP, TBCE, TBK1, TECPR2, TFG, TNFRSF11A, TOE1, TREM2,
TREX1, TRMT10A, TTC19, TTR, UBAP1, UBQLN2, UCHL1, UNC13A, USP8, VAMP1, VAPB, VCP, VPS37A, WASHC5, WDR11, WDR45, WDR45B, WDR48, ZFR, ZFYVE26
